negative regulation of cytoplasmic translational initiation
Drosophila melanogaster, Gene Ontology annotations

Any process that stops, prevents or reduces the frequency, rate or extent of cytoplasmic translational initiation.

Identifier: GO:1904689
Synonyms: down regulation of cytoplasmic translational initiation; down-regulation of cytoplasmic translational initiation; downregulation of cytoplasmic translational initiation
Parent terms: is a negative regulation of translational initiation; is a regulation of cytoplasmic translational initiation
Regulates: negatively regulates cytoplasmic translational initiation
Aspect: biological process
Evidence codes: IDA direct assay

Genes annotated directly (1):
- me31B (maternal expression at 31B): involved in, IDA PMID:28875934
